GO term: glutamate racemase activity
Species: Homo sapiens
Database: Gene Ontology annotations
Description: Catalysis of the reaction: L-glutamate = D-glutamate.
Identifier: GO:0008881
Parent terms: is a amino-acid racemase activity
Aspect: molecular function
Evidence codes: IEA electronic annotation; ISS sequence or structural similarity

Genes annotated directly (1):
- SDSL (serine dehydratase like): enables, IEA; ISS
